IRAK1 (interleukin 1 receptor associated kinase 1)
Homo sapiens, KEA3, ARCHS4.coexp library

Content: genes co-expressed with the kinase across public RNA-seq samples

Co-expressed genes (300):
ABCC1, ABCD1, ABL1, ACTN4, ADAM15, AGRN, AHCY, AKT1, AKT1S1, ALYREF, ANAPC2, ANKRD52, AP1S1, AP3D1, APH1A, ARFGAP1, ARHGAP23, ARHGDIA, ATAD3A, ATXN2L, ATXN7L3, B4GALT2, BAG6, BAX, BCAR1,
BCL9L, BLTP2, BOP1, CAD, CALR, CANT1, CAPN1, CAPN15, CAPNS1, CARM1, CCAR2, CD151, CDC37, CDC42EP1, CDK16, CENPB, CEP170B, CEP55, CERS2, CHERP, CHMP4B, CHPF2, CIZ1, CLPTM1, CLPTM1L,
CLUH, CNOT12, CORO1B, CPSF1, CSNK1G2, CTDNEP1, DAZAP1, DCAF15, DDX54, DHX37, DIAPH1, DNAJC5, DNM2, DUS1L, DVL1, E2F1, EEF2, EIF3B, EIF3C, EIF4G1, EIF4H, EIF5A, ELK1, EMD, ENTR1,
EPHA2, EPHB4, ERF, ERGIC1, ESRRA, FAM120A, FASN, FBRS, FBRSL1, FBXL19, FGFRL1, FKBP4, FLII, FLNA, FOXM1, G6PD, GALNT2, GANAB, GATAD2A, GCN1, GIPC1, GNB2, GRINA, GSK3A, GTF3C1,
H2AX, HCFC1, HDGF, HDLBP, HIRA, HNRNPAB, HNRNPL, HNRNPUL1, HNRNPUL2-BSCL2, HSF1, HYOU1, ILF3, IMPDH1, INCENP, INF2, INO80E, INPPL1, INTS1, IPO4, IPO7, IRF2BP1, ISY1-RAB43, ITGA3, ITPR3, KDM5C,
KHSRP, KIFC1, KLF16, KMT2B, KPNB1, LAMP1, LARP1, LASP1, LMNB1, LMNB2, LONP1, LRFN4, LRP5, LRRC59, MAFK, MAP2K2, MAZ, MBD3, MGAT4B, MICALL1, MLLT1, MOGS, MROH6, MTA1, MTA2,
MYBBP1A, MYBL2, MYH9, MYO1C, NACC1, NCAPD2, NCLN, NCOR2, NDOR1, NELFB, NHSL3, NIBAN2, NOC2L, NOL6, NOP9, NPLOC4, NSUN2, OGFR, P4HB, PABPC4, PCNX3, PDAP1, PES1, PGAP6, PHF19,
PHRF1, PIEZO1, PIK3R2, PKM, PKMYT1, PKN1, PKN3, PKP3, PLCB3, PLEC, PLOD3, PLXNB2, POFUT1, POLD1, POLRMT, POM121, PPIF, PPP1R14B, PPP6R1, PRKCSH, PRR12, PRRC2A, PSMD3, PTPA, PYCR1,
RAB1B, RAB35, RAB5C, RABL6, RAD23B, RAI1, RANGAP1, RAVER1, RCC1, RCC2, RECQL4, REPIN1, REXO1, RNF40, RPL8, RPS2, RPS6KA4, RPUSD1, SACK1H, SAPCD2, SART1, SBF1, SCAF1, SCRIB, SCYL1,
SDF4, SEC16A, SEC61A1, SEPTIN9, SETD1A, SF3A2, SF3B2, SH3BP5L, SH3GL1, SLC1A5, SLC25A10, SLC27A4, SLC2A4RG, SLC39A7, SLC4A2, SLC52A2, SLC7A1, SMARCD2, SMG5, SND1, SREBF1, SRRT, SSRP1, STIP1, STK11,
STRN4, SUPT6H, SYDE1, SYMPK, SZRD1, TAOK2, TBC1D9B, TCF3, TELO2, TFDP1, THOP1, TKT, TMEM259, TNRC18, TOMM40, TOR4A, TPD52L2, TRAF7, TRIM28, TRIP6, TSPAN17, TSSK5P, TTLL12, U2AF2, UBA1,
UBE2M, UBE2S, UBE2Z, UBE3C, UBQLN4, UBTF, UPF1, USF2, USP5, VARS1, WDR1, WDR5, WIZ, YBX1, YKT6, ZC3H7B, ZDHHC5, ZDHHC8, ZNF282, ZNF316, ZNF512B, ZNF598, ZNF768, ZNF787, ZNF865
